# lung-brain developmental disorder

Organism: Xenopus tropicalis
Source: Alliance of Genome Resources disease annotations
Evidence codes: IEA electronic annotation

A syndrome characterized by early-onset respiratory distress, chronic hypoxemia, diffuse parenchymal lung abnormalities on chest imaging, and developmental delay, with speech and language development more severely affected, that has material basis in homozygous or compound heterozygous mutations in the TMEM63B gene on chromosome 6p21.

Associated genes (1):
- tmem63b (transmembrane protein 63B): implicated via orthology, IEA based on TMEM63B (Hsa)

Identifier: DOID:0070804
Synonyms: LBDD
Parent terms: is a autosomal recessive disease; is a syndrome; is a lung disease; is a Developmental Disabilities
